Gene set: MP_INCREASED_CIRCULATING_PITUITARY_HORMONE_LEVEL
Species: Mus musculus
Database: MSigDB 2026.2.Mm, Mammalian Phenotype Ontology
Description: greater than expected concentration of any of the pituitary hormones in the blood
Exact source: MP:0005117

Members (105):
- Slc5a5 (solute carrier family 5 (sodium iodide symporter), member 5)
- Ghr (growth hormone receptor)
- Usp26 (ubiquitin specific peptidase 26)
- Mc2r (melanocortin 2 receptor)
- Bcl2l2 (BCL2-like 2)
- Stat5b (signal transducer and activator of transcription 5B)
- Adrm1 (adhesion regulating molecule 1 26S proteasome ubiquitin receptor)
- Cyp11a1 (cytochrome P450, family 11, subfamily a, polypeptide 1)
- Sst (somatostatin)
- Plk4 (polo like kinase 4)
- Ntrk2 (neurotrophic tyrosine kinase, receptor, type 2)
- Pcyt1b (phosphate cytidylyltransferase 1, choline, beta isoform)
- Prlr (prolactin receptor)
- Six5 (sine oculis-related homeobox 5)
- Ptdss2 (phosphatidylserine synthase 2)
- Cpe (carboxypeptidase E)
- Lama2 (laminin, alpha 2)
- Fancl (Fanconi anemia, complementation group L)
- Foxe1 (forkhead box E1)
- Xpa (xeroderma pigmentosum, complementation group A)
- Gpr3 (G-protein coupled receptor 3)
- Slc26a7 (solute carrier family 26, member 7)
- Mir505 (microRNA 505)
- Vdr (vitamin D (1,25-dihydroxyvitamin D3) receptor)
- Pax8 (paired box 8)
- Fgf21 (fibroblast growth factor 21)
- Bnc1 (basonuclin zinc finger protein 1)
- Nos2 (nitric oxide synthase 2, inducible)
- Agpat1 (1-acylglycerol-3-phosphate O-acyltransferase 1)
- Adra1b (adrenergic receptor, alpha 1b)
- Trim37 (tripartite motif-containing 37)
- Taf4b (TATA-box binding protein associated factor 4b)
- Cnr1 (cannabinoid receptor 1)
- Fshr (follicle stimulating hormone receptor)
- Pgr (progesterone receptor)
- Ar (androgen receptor)
- Ncoa1 (nuclear receptor coactivator 1)
- Utp14b (UTP14B small subunit processome component)
- Esr2 (estrogen receptor 2 (beta))
- Gnrh1 (gonadotropin releasing hormone 1)
- Inhba (inhibin beta-A)
- Tshr (thyroid stimulating hormone receptor)
- Slc30a10 (solute carrier family 30, member 10)
- Tgfbr3l (transforming growth factor, beta receptor III-like)
- Npc1 (NPC intracellular cholesterol transporter 1)
- Zglp1 (zinc finger, GATA-like protein 1)
- Prl3c1 (prolactin family 3, subfamily c, member 1)
- Psen1 (presenilin 1)
- Afp (alpha fetoprotein)
- Faap100 (Fanconi anemia core complex associated protein 100)
- Foxa1 (forkhead box A1)
- Kit (Kit proto-oncogene receptor tyrosine kinase)
- Gabbr1 (gamma-aminobutyric acid type B receptor subunit 1)
- Tmco1 (transmembrane and coiled-coil domains 1)
- Inhbb (inhibin beta-B)
- Olfm1 (olfactomedin 1)
- Cyp11b1 (cytochrome P450, family 11, subfamily b, polypeptide 1)
- Drd2 (dopamine receptor D2)
- Nos1 (nitric oxide synthase 1, neuronal)
- Thra (thyroid hormone receptor alpha)
- Tlr2 (toll-like receptor 2)
- Cdkn2d (cyclin dependent kinase inhibitor 2D)
- Nr3c1 (nuclear receptor subfamily 3, group C, member 1)
- Hsd17b3 (hydroxysteroid (17-beta) dehydrogenase 3)
- Mrc1 (mannose receptor, C type 1)
- Fancf (Fanconi anemia, complementation group F)
- Agtr2 (angiotensin II receptor, type 2)
- Npffr1 (neuropeptide FF receptor 1)
- Bmyc (brain expressed myelocytomatosis oncogene)
- Hoxa5 (homeobox A5)
- Duox2 (dual oxidase 2)
- Tsc22d3 (TSC22 domain family, member 3)
- Cyp19a1 (cytochrome P450, family 19, subfamily a, polypeptide 1)
- Igf1 (insulin-like growth factor 1)
- Dio2 (deiodinase, iodothyronine, type II)
- Nkx2-1 (NK2 homeobox 1)
- Dio3 (deiodinase, iodothyronine type III)
- Foxo3 (forkhead box O3)
- Cort (cortistatin)
- Tpo (thyroid peroxidase)
- Mkrn3 (makorin, ring finger protein, 3)
- Dhh (desert hedgehog)
- Gdf9 (growth differentiation factor 9)
- Tg (thyroglobulin)
- Htr2c (5-hydroxytryptamine (serotonin) receptor 2C)
- Csnk1g2 (casein kinase 1, gamma 2)
- Thrb (thyroid hormone receptor beta)
- Mex3c (mex3 RNA binding family member C)
- Fshb (follicle stimulating hormone beta)
- 4931414P19Rik (RIKEN cDNA 4931414P19 gene)
- Zmpste24 (zinc metallopeptidase, STE24)
- Inha (inhibin alpha)
- Pik3cb (phosphatidylinositol-4,5-bisphosphate 3-kinase catalytic subunit beta)
- Ptgs2 (prostaglandin-endoperoxide synthase 2)
- Lhcgr (luteinizing hormone/choriogonadotropin receptor)
- Hnf1a (HNF1 homeobox A)
- Sstr2 (somatostatin receptor 2)
- Ggt1 (gamma-glutamyltransferase 1)
- Chst8 (carbohydrate sulfotransferase 8)
- Cpeb3 (cytoplasmic polyadenylation element binding protein 3)
- Lmna (lamin A)
- Grid2 (glutamate receptor, ionotropic, delta 2)
- Esr1 (estrogen receptor 1 (alpha))
- Ucn2 (urocortin 2)
- Lhx9 (LIM homeobox protein 9)
